# GOBP_CAAX_BOX_PROTEIN_MATURATION

Organism: Homo sapiens
Source: MSigDB 2026.2.Hs, GO biological process

CAAX-box protein maturation

Members (6):
- FNTA (farnesyltransferase, CAAX box, subunit alpha)
- PGGT1B (protein geranylgeranyltransferase type I subunit beta)
- RAP1GDS1 (Rap1 GTPase-GDP dissociation stimulator 1)
- RCE1 (Ras converting CAAX endopeptidase 1)
- USP17L2 (ubiquitin specific peptidase 17 like family member 2)
- ZMPSTE24 (zinc metallopeptidase STE24)

Exact source: GO:0080120
